# positive regulation of G2/M transition of mitotic cell cycle involved in cellular response to nitrogen starvation

Organism: Candida parapsilosis CDC317
Source: Gene Ontology annotations
Aspect: biological process
Evidence codes: IEA electronic annotation

Any positive regulation of G2/M transition of mitotic cell cycle that is involved in cellular response to nitrogen starvation.

Genes annotated directly (2):
- RIM15 (protein kinase): acts upstream of or within, IEA
- CPAR2_102450 (phosphatase regulator): acts upstream of or within, IEA

Identifier: GO:1905287
Synonyms: positive regulation of mitotic entry involved in cellular response to nitrogen starvation
Parent terms: is a positive regulation of G2/M transition of mitotic cell cycle; part of cellular response to nitrogen starvation
